Compound: BROMINDIONE
Species: Homo sapiens
Database: DSigDB
Evidence: PubChem bioassay activity

Targets (6):
- AHR (aryl hydrocarbon receptor): Potency 11.8832 uM; AhR Potency (uM) 19.5704 uM
- CASP3 (caspase 3)
- DRD3 (dopamine receptor D3)
- SENP6 (SUMO specific peptidase 6)
- SENP7 (SUMO specific peptidase 7)
- SENP8 (SUMO peptidase family member, NEDD8 specific)
